aortic valve disease
Mus musculus, Rat Genome Database disease ontology annotations

A heart valve disease that is located in the aortic valve.

Identifier: DOID:62
Synonyms: aortic heart disease; aortic valve disorder; aortic valvular heart disease; aortic valvular heart disorder
Parent terms: is a heart valve disease; is a aortic disease
Child terms with annotated genes: bicuspid aortic valve disease (58); aortic valve stenosis (299); aortic valve insufficiency (22)
Further genes annotated only to more specific terms: 336
Evidence codes: IAGP association of genotype and phenotype; ISO sequence orthology

Genes annotated directly (3):
- Gata5 (GATA binding protein 5): ISO from ClinVar PMID:25741868
- Gpx3 (glutathione peroxidase 3): ISO PMID:32674273
- Notch1 (notch 1): ISO from ClinVar PMID:15472075

Genes annotated directly: IAGP from MouseDO (6):
- Hey2 (hairy/enhancer-of-split related with YRPW motif 2)
- Nos3 (nitric oxide synthase 3, endothelial cell)
- Adamts19 (ADAM metallopeptidase with thrombospondin type 1 motif 19)
- Rbpj (recombination signal binding protein for immunoglobulin kappa J region)
- Eln (elastin)
- Egfr (epidermal growth factor receptor)
